Gene set: neurilemoma cell line
Species: Homo sapiens
Database: Harmonizome dataset TISSUES Text-mining Tissue Protein Expression Evidence Scores
Set type: tissue
Association: protein-tissue associations from automated text-mining of biomedical literature
Measurement: association by text-mining

Genes (44):
NF2 STAM NF1 LAMB2 HGS EPB41L2 TTR ABCA2 ILF3 RDX MSN ZNF185 DAG1 DUSP6 PHEX EZR MPZ PHGDH RHOB LGALS3 SIRT2 NHERF1 PMP22 FN1 MMP3
EPB41 NID1 MMP2 EGFR AREG MMP1 TYRO3 GDI2 NRG1 AGER PDGFRB HRAS AIFM1 PDGFRA MMP8 ANXA5 STAT3 CASP3 ERBB2
